Disease: spinocerebellar ataxia 6
Species: Drosophila melanogaster
Database: Alliance of Genome Resources disease annotations
Description: An autosomal dominant cerebellar ataxia that is characterized by progressive ataxia, has material basis in mutation in the CACNA1A gene.
Identifier: DOID:0050956
Synonyms: SCA6; spinocerebellar ataxia type 6
Parent terms: is a autosomal dominant cerebellar ataxia
Evidence codes: IEA electronic annotation

Associated genes (1):
- cac (cacophony): implicated via orthology, IEA based on CACNA1A (Hsa), Cacna1a (Mmu)
